# thiamine triphosphate phosphatase activity

Organism: Mus musculus
Source: Gene Ontology annotations
Aspect: molecular function
Evidence codes: IBA biological aspect of ancestor; IDA direct assay; IEA electronic annotation; ISO sequence orthology; ISS sequence or structural similarity

Catalysis of the reaction: H2O + thiamine triphosphate = thiamine diphosphate + H+ + phosphate.

Genes annotated directly (1):
- Thtpa (thiamine triphosphatase): enables, IDA PMID:18276586; IDA (part of thiamine diphosphate biosynthetic process; occurs in cytosol) PMID:18276586; IEA; ISS; 2 more

Identifier: GO:0050333
Parent terms: is a pyrophosphatase activity
